CL-200404
Homo sapiens, Probes & Drugs

Targets (6):
- HPGD (15-hydroxyprostaglandin dehydrogenase): biochemical pActivity 4.75
- KDM4E (lysine demethylase 4E): biochemical pActivity 5.2
- GAA (alpha glucosidase): biochemical pActivity 5.4
- HSD17B10 (hydroxysteroid 17-beta dehydrogenase 10): biochemical pActivity 5.5
- ALDH1A1 (aldehyde dehydrogenase 1 family member A1): biochemical pActivity 5.3
- NPSR1 (neuropeptide S receptor 1): biochemical pActivity 5.3
